insulin receptor binding
Sus scrofa, Gene Ontology annotations

Binding to an insulin receptor.

Identifier: GO:0005158
Parent terms: is a signaling receptor binding
Aspect: molecular function
Evidence codes: IBA biological aspect of ancestor; IEA electronic annotation

Genes annotated directly (2):
- GRB10 (growth factor receptor bound protein 10): enables, IBA; IEA
- INS (insulin): enables, IBA; IEA

Genes annotated directly: enables, IEA (12):
- CCDC88A (coiled-coil domain containing 88A)
- ENPP1 (ectonucleotide pyrophosphatase/phosphodiesterase 1)
- IRS1 (insulin receptor substrate 1)
- IRS2 (insulin receptor substrate 2)
- IRS3 (insulin receptor substrate 3)
- IRS4 (insulin receptor substrate 4)
- LMBRD1 (LMBR1 domain containing 1)
- PIK3R1 (phosphoinositide-3-kinase regulatory subunit 1)
- PTPN11 (protein tyrosine phosphatase non-receptor type 11)
- SHC1 (SHC adaptor protein 1)
- SNX1 (sorting nexin 1)
- SNX4 (sorting nexin 4)
